# galactose epimerase deficiency

Organism: Danio rerio
Source: Alliance of Genome Resources disease annotations
Evidence codes: IEA electronic annotation

A galactosemia that has material basis in homozygous or compound heterozygous mutation in the GALE gene on chromosome 1p36.11.

Associated genes (1):
- gale (UDP-galactose-4-epimerase): implicated via orthology, IEA based on GALE (Hsa)

Identifier: DOID:0111458
Synonyms: epimerase deficiency galactosemia; epimerase deficiency galactosemias; GALAC3; galactose epimerase deficiencies; Galactosemia 3; Galactosemia III
Parent terms: is a autosomal recessive disease; is a galactosemia
